Organism: Xenopus tropicalis
Source: Alliance of Genome Resources disease annotations
Evidence codes: IEA electronic annotation

Associated genes (6):
- acta2 (actin alpha 2, smooth muscle): implicated via orthology, IEA based on ACTG2 (Hsa), Actg2 (Mmu)
- chrm3 (cholinergic receptor, muscarinic 3): implicated via orthology, IEA based on Chrm3 (Mmu)
- lmod1 (leiomodin 1): implicated via orthology, IEA based on LMOD1 (Hsa), Lmod1 (Mmu), lmod1a (Dre)
- myh11 (myosin heavy chain 11): implicated via orthology, IEA based on MYH11 (Hsa), myh11a (Dre)
- myl9 (myosin light chain 9): implicated via orthology, IEA based on MYL9 (Hsa)
- mylk (myosin light chain kinase): implicated via orthology, IEA based on MYLK (Hsa)

Disease: megacystis-microcolon-intestinal hypoperistalsis syndrome
A syndrome that is characterized by marked dilatation of the bladder and microcolon and decreased intestinal peristalsis.
Identifier: DOID:0060610
Synonyms: Berdon syndrome; idiopathic intestinal pseudoobstruction; infantile visceral myopathy; megacystis-microcolon-intestinal hypoperistalsis syndrome, MMIH; megaduodenum and/or megacystis; MMIH
Parent terms: is a intestinal pseudo-obstruction; is a syndrome; is a Familial Visceral Myopathy; is a Multiple Abnormalities
